Organism: Homo sapiens
Source: miEAA, miRPathDB GO Molecular function mature

microRNAs (13):
- hsa-miR-1277-5p
- hsa-miR-15b-5p
- hsa-miR-16-5p
- hsa-miR-190a-3p
- hsa-miR-195-5p
- hsa-miR-199a-5p
- hsa-miR-210-3p
- hsa-miR-26a-5p
- hsa-miR-361-5p
- hsa-miR-410-3p
- hsa-miR-5011-5p
- hsa-miR-7844-5p
- hsa-miR-95-5p

microRNA set: ribosomal small subunit binding
